fenoldopam
Homo sapiens, DSigDB

Evidence: approved drug, PubChem bioassay activity

Targets (4):
- DRD1 (dopamine receptor D1): Potency 0.0082 uM; Kd 0.028 uM; Potency 0.0501 uM
- ESR1 (estrogen receptor 1): Potency 1.3333 uM; Potency 10.6822 uM; Ratio Potency (uM) 12.9291 uM
- DRD3 (dopamine receptor D3)
- CBX1 (chromobox 1): Potency 0.0067 uM
